Organism: Homo sapiens
Source: miEAA, NPInter mature

microRNAs (3):
hsa-miR-301a-3p, hsa-miR-106a-3p, hsa-miR-454-3p

microRNA set: RP11-282D2.6
